Organism: Xenopus tropicalis
Source: Gene Ontology annotations
Aspect: molecular function
Evidence codes: IEA electronic annotation

Genes annotated directly (1):
- qars1 (glutaminyl-tRNA synthetase 1): enables, IEA

GO term: glutamine-tRNA ligase activity
Catalysis of the reaction: ATP + L-glutamine + tRNA(Gln) = AMP + diphosphate + L-glutaminyl-tRNA(Gln).
Identifier: GO:0004819
Synonyms: glutaminyl-tRNA synthetase activity
Parent terms: is a aminoacyl-tRNA ligase activity
